Organism: Homo sapiens
Source: Harmonizome dataset GO Molecular Function Annotations
Set type: molecular function
Association: gene-molecular function associations from curated gene annotations
Measurement: association by literature curation

Genes (41):
- ADH4 (alcohol dehydrogenase 4 (class II), pi polypeptide)
- ADH5 (alcohol dehydrogenase 5 (class III), chi polypeptide)
- ADH7 (alcohol dehydrogenase 7 (class IV), mu or sigma polypeptide)
- AKR1B1 (aldo-keto reductase family 1 member B)
- AKR1B10 (aldo-keto reductase family 1 member B10)
- AKR1C3 (aldo-keto reductase family 1 member C3)
- AKR1C4 (aldo-keto reductase family 1 member C4)
- ALDH16A1 (aldehyde dehydrogenase 16 family member A1)
- ALDH18A1 (aldehyde dehydrogenase 18 family member A1)
- ALDH1A1 (aldehyde dehydrogenase 1 family member A1)
- ALDH1A2 (aldehyde dehydrogenase 1 family member A2)
- ALDH1A3 (aldehyde dehydrogenase 1 family member A3)
- ALDH1B1 (aldehyde dehydrogenase 1 family member B1)
- ALDH1L1 (aldehyde dehydrogenase 1 family member L1)
- ALDH1L2 (aldehyde dehydrogenase 1 family member L2)
- ALDH2 (aldehyde dehydrogenase 2 family member)
- ALDH3A1 (aldehyde dehydrogenase 3 family member A1)
- ALDH3A2 (aldehyde dehydrogenase 3 family member A2)
- ALDH3B1 (aldehyde dehydrogenase 3 family member B1)
- ALDH3B2 (aldehyde dehydrogenase 3 family member B2)
- ALDH4A1 (aldehyde dehydrogenase 4 family member A1)
- ALDH5A1 (aldehyde dehydrogenase 5 family member A1)
- ALDH6A1 (aldehyde dehydrogenase 6 family member A1)
- ALDH7A1 (aldehyde dehydrogenase 7 family member A1)
- ALDH8A1 (aldehyde dehydrogenase 8 family member A1)
- ALDH9A1 (aldehyde dehydrogenase 9 family member A1)
- AOX1 (aldehyde oxidase 1)
- BCKDHA (branched chain keto acid dehydrogenase E1 subunit alpha)
- BCKDHB (branched chain keto acid dehydrogenase E1 subunit beta)
- DHTKD1 (dehydrogenase E1 and transketolase domain containing 1)
- FAR1 (fatty acyl-CoA reductase 1)
- FAR2 (fatty acyl-CoA reductase 2)
- GAPDH (glyceraldehyde-3-phosphate dehydrogenase)
- GAPDHS (glyceraldehyde-3-phosphate dehydrogenase, spermatogenic)
- HAO1 (hydroxyacid oxidase 1)
- OGDH (oxoglutarate dehydrogenase)
- OGDHL (oxoglutarate dehydrogenase L)
- PDHA1 (pyruvate dehydrogenase E1 subunit alpha 1)
- PDHA2 (pyruvate dehydrogenase E1 subunit alpha 2)
- PDHB (pyruvate dehydrogenase E1 subunit beta)
- XDH (xanthine dehydrogenase)

Gene set: oxidoreductase activity, acting on the aldehyde or oxo group of donors
Catalysis of an oxidation-reduction (redox) reaction in which an aldehyde or ketone (oxo) group acts as a hydrogen or electron donor and reduces a hydrogen or electron acceptor. (Gene Ontology, GO_0016903)
Link: http://amigo.geneontology.org/amigo/term/GO:0016903
